Fabry disease
Mus musculus, Alliance of Genome Resources disease annotations

A sphingolipidosis that is characterized by the buildup of globotriaosylceramide in the body's cells and has material basis in X-linked inherited mutations in the GLA gene, encoding alpha-galactosidase A, on chromosome Xq22.

Identifier: DOID:14499
Synonyms: alpha galactosidase A deficiency; alpha galactosidase A deficiency disease; alpha galactosidase deficiency; Anderson-Fabry disease; angiokeratoma corporis diffusum; angiokeratoma diffuse
Parent terms: is a X-linked monogenic disease; is a brain small vessel disease; is a sphingolipidosis
Evidence codes: IEA electronic annotation; TAS traceable author statement

Associated genes (6):
- Agt (angiotensinogen): implicated via orthology, IEA based on AGT (Hsa)
- Vdr (vitamin D (1,25-dihydroxyvitamin D3) receptor): implicated via orthology, IEA based on VDR (Hsa)
- Ace (angiotensin I converting enzyme): implicated via orthology, IEA based on ACE (Hsa)
- Il1a (interleukin 1 alpha): implicated via orthology, IEA based on IL1A (Hsa)
- Gla (galactosidase, alpha): implicated via orthology, IEA based on GLA (Hsa), Gla (Rno), gana-1 (Cel) | implicated, TAS (Gla<tm1Kul>) PMID:22574107; TAS (Gla<tm1Kul>) PMID:9122231
- Naga (N-acetyl galactosaminidase, alpha): implicated via orthology, IEA based on gana-1 (Cel)
